Organism: Homo sapiens
Source: Harmonizome dataset GeneRIF Biological Term Annotations
Set type: biological term
Association: gene-biological term associations from literature-supported statements describing functions of genes
Measurement: association by literature curation

Genes (12):
- TPP1 (tripeptidyl peptidase 1)
- MAPK1 (mitogen-activated protein kinase 1)
- IRF8 (interferon regulatory factor 8)
- L3MBTL1 (L3MBTL histone methyl-lysine binding protein 1)
- PTPN13 (protein tyrosine phosphatase non-receptor type 13)
- RXRA (retinoid X receptor alpha)
- ETV6 (ETS variant transcription factor 6)
- RARA (retinoic acid receptor alpha)
- RUNX1 (RUNX family transcription factor 1)
- TCL1A (TCL1 family AKT coactivator A)
- STAT3 (signal transducer and activator of transcription 3)
- PIAS3 (protein inhibitor of activated STAT 3)

Gene set: tel
